# proteasome regulatory particle, base subcomplex

Organism: Xenopus tropicalis
Source: Gene Ontology annotations
Aspect: cellular component
Evidence codes: IBA biological aspect of ancestor; IEA electronic annotation

The subcomplex of the proteasome regulatory particle that directly associates with the proteasome core complex.

Genes annotated directly (2):
- psmd1 (proteasome 26S subunit, non-ATPase 1): part of, IEA; IBA
- psmd2 (proteasome 26S subunit ubiquitin receptor, non-ATPase 2): part of, IEA; IBA

Genes annotated directly: part of, IBA (7):
psmc1, psmc2, psmc3, psmc4, psmc5, psmc6, psmd4

Identifier: GO:0008540
Parent terms: is a protein-containing complex; part of proteasome regulatory particle
